Transcription factor: KLF16 (KLF transcription factor 16)
Species: Homo sapiens
Database: ChEA3 tissue library, skin
Content: genes co-expressed with the factor in samples of this tissue

Co-expressed genes (300):
NELFB, HSF1, GNB2, YKT6, ARHGDIA, ZNF787, ZNF653, ERF, MAP7D1, TRAF7, RPS6KA4, HOMER3, SGTA, REXO1, SCAF1, FPGS, RAB35, ZNF777, RNF126, IRAK1, NSMF, VASP, ZBTB45, DOHH, FSCN1,
ATAD3A, SLC52A2, RALY, FKBP8, SF3A2, CHMP1A, SENP3, PPP1R14B, ZMYND19, GSK3A, TMEM250, MGAT4B, PPDPF, RAB5C, TRABD, ZNF205, ZNF598, STARD3, PPP6R1, PTPA, DGKZ, PFN1, DVL1, RELA, ATXN7L3,
GIPC1, CAPN1, APH1A, MAPKAPK2, TMEM102, ZNF865, IMPDH1, BCL2L1, UBE2J2, KCTD5, CHTF8, UBE2M, RAB1B, SZRD1, PDAP1, KLC2, STRN4, RIC8A, MRPL12, SLC75A1, STUB1, NCLN, DDX54, UBALD1, DLST,
GTF2H4, FZR1, ELK1, CSNK1G2, RBM42, U2AF2, TMUB1, CDK16, MAP2K2, TBL3, BOP1, ATP13A2, TPD52L2, RABL6, TMEM184B, VARS1, ADRM1, TSPAN17, HGS, EFHD2, AKT1S1, CDC42EP1, GTPBP6, B4GALT2, ZC3H3,
PTGES2, TLE5, CTDNEP1, SLC2A4RG, PACSIN3, ARRDC1, FURIN, SIRT6, DAPK3, EPN1, WIZ, EIF5A, TSSK6, SLC25A39, SART1, PPP4C, PWWP2B, PSMD3, NACC1, TNFRSF12A, LRFN4, MAF1, BAX, RANGAP1, FLII,
CLPTM1L, PPP1R18, INO80E, LRRC73, COPE, DAZAP1, CHMP4B, ABHD16B, AKT1, PITPNM1, DNAJC5, CCDC124, PES1, CEP170B, TTLL12, MRPL4, EVI5L, MID1IP1, RNF167, EMD, VPS37C, ADAT3, CLUH, HIRA, CSK,
ZDHHC18, R3HDM4, PTBP1, SNAPC2, TSC22D4, BAG6, ESRRA, BTBD2, MRPS34, FSTL3, GIT1, SRC, AP1S1, MLF2, CCDC61, MTA2, GMEB2, CDC37, STK11, SF3B4, DCAF15, TICAM1, AP2A1, CANT1, UPF1,
CIZ1, AAMP, CORO1B, BSG, WDR5, SH3BP1, PPAN, ENTR1, TMEM259, SERINC2, SCRIB, HDGF, CDC34, TRAF4, INTS15, PIK3R2, GNA11, AXIN1, STX5, SLC25A22, CHPF, ARHGEF18, SLX9, ATXN2L, PRPF19,
SIGMAR1, POLDIP2, DRAP1, MED24, TSSC4, NFKBIL1, INTS5, RP11-343C2.11, BCL9L, SHKBP1, BCAR1, PTPN23, HSPBP1, KCTD17, ENDOG, MEPCE, PXN, ADAM15, SSH3, NDOR1, WDR18, MBD3, PEX10, DDA1, PRR7,
MED25, RPS2P5, BAK1, LEMD2, RELL2, XAB2, PLCB3, INF2, FBXL19, UBTD1, ISY1-RAB43, KHSRP, PFKL, NHLRC1, CRTC2, CARM1, CACTIN, AGRN, THOP1, MARK4, SLC38A5, CPTP, TRIP6, TMED9, ATP6V0C,
VAV2, CENPB, CD151, PAQR4, TOMM40, RPUSD1, GNB1, ARF3, GFER, GNL1, SORBS3, PRELID1, RTN4R, SLC9A1, PPP2R5B, AGPAT2, MDFI, GRWD1, ARL8A, ZNF282, CLPTM1, GPC1, LONP1, FAAP100, PHLDA2,
TUFM, BAHD1, ZNF837, RHOT2, VPS37B, OGDH, PNPLA6, PRKCSH, PRKAR1B, SCYL1, GRINA, TSEN34, GRK6, TSR3, SUMO3, CAPN15, SHARPIN, EHD1, PPP5C, TRMT61A, P4HB, ISOC2, NADK, TMEM129, CALM3
